Organism: Mus musculus
Source: RegNetwork

Targets (612):
2700049A03Rik, 4921524J17Rik, 4930562F07Rik, A530095I07Rik, Abce1, Acer2, Acsl4, Acvr1, Adamts12, Adamts19, Adamtsl1, Adamtsl3, Afap1, Aff4, Agap1, Ahsa2, Akr1e1, Alx1, Amer3, Amot, Amph, Ank2, Ankmy2, Ankrd34a, Anxa3,
Appbp2, Arfgef3, Arid1a, Arid4a, Arid4b, Arl15, Arl4c, Arl8b, Armc2, Asah1, Aspm, Atl2, Atp11c, Atp2b1, Atp2b2, Atp8a1, Atrx, Atxn1, Aup1, Avil, Azin1, B3galt5, B4galt5, Bbs5, BC003331,
BC049635, BC055111, Bcat1, Bcl2l11, Bhlhe22, Bicd2, Bmpr1a, Bptf, Braf, Brd7, Btf3, Bzw2, Cab39, Cadm1, Camk1g, Camk2a, Camta1, Cand1, Carf, Carnmt1, Cask, Cbx3, Ccdc92b, Ccp110, Ccser2,
Cct4, Cd164, Cd28, Cd63, Cd83, Cda, Cdc23, Cdc27, Cdc40, Cdc42, Cdca4, Cdh2, Cdk8, Cdx4, Celf2, Celsr2, Cenpa, Cep120, Cep170, Cep41, Cep63, Cfap90, Chd1l, Chd5, Chd9,
Cited2, Clca1, Cldn25, Clec16a, Clock, Clstn2, Cltc, Cmtm5, Cnksr2, Cnot2, Cnot6, Cnr1, Cntn3, Col19a1, Col4a1, Cops7b, Cpeb2, Cpxcr1, Crebrf, Crebzf, Crem, Crisp4, Crk, Cs, Csmd3,
Csnk1a1, Ctbp2, Ctdspl2, Cwc27, Cyrib, Dbf4, Dclk1, Dcun1d3, Dcun1d4, Dcx, Ddx3x, Ddx46, Dennd10, Dennd5b, Desi2, Det1, Dgkb, Dgke, Dhrs13, Dido1, Dixdc1, Dlg1, Dlx2, Dmbx1, Dnajb5,
Dnajb6, Dnajc22, Dner, Dnmt3a, Dock3, Dph6, Drd1, Dtna, Dusp13, Dusp7, Dyrk2, Ebf3, Eed, Eef2, Egfl8, Eif1, Elapor1, Elavl1, Elavl2, Elf1, Elf2, Eloc, Emd, Eml5, Enox2,
Enpep, Ensa, Eny2, Epha7, Erbin, Erc2, Ercc6l2, Erg28, Ergic1, Ergic2, Erich3, Esrrg, Ets1, Ewsr1, Fam114a2, Fam117b, Fam120c, Fastkd2, Fat3, Fgf5, Fgfr1, Fgg, Fmn1, Fmr1, Fnbp1l,
Foxj3, Foxp2, Fpgs, Frmd3, Frrs1l, Fubp1, Fyttd1, Gabra2, Gabrb3, Gas7, Gkap1, Glcci1, Glra2, Gm13749, Gm527, Gmfb, Gnb2, Gng12, Golga4, Golgb1, Golm2, Gpbp1, Gpr12, Gpr45, Gria1,
Gria3, Grm1, Gsx2, H1f1, H1f2, H2ac6, H2bc27, H2bc6, H2bc8, H3c10, H3c11, H3c14, H4c8, Hacd1, Hectd2, Hells, Hesx1, Hipk1, Hlf, Hmgb2, Hnrnpa0, Hnrnpa3, Hnrnph3, Hrh3, Hsd17b4,
Hsf5, Htr2c, Hycc2, Icos, Ift43, Igfbp4, Igsf11, Il17a, Impa2, Ing2, Inmt, Ints5, Ip6k1, Ipo11, Irs1, Itm2c, Itsn2, Jund, Kat2b, Kctd1, Kctd2, Kdm1b, Kdm3b, Kdm7a, Kif18a,
Kif1b, Klf16, Klhl28, Kmt5b, Kras, Krt23, Krtap3-2, L2hgdh, Lamc1, Lancl3, Larp4b, Lcorl, Lhx2, Lhx6, Lhx8, Lmbr1l, Lmna, Lmo3, Lmo4, Lmx1a, Lrig1, Lrrc3, Lrrtm4, Lsm10, Lsm3,
Lsmem1, Luc7l3, Lzic, Macir, Mad2l1bp, Mapk9, Mbd5, Mbnl2, Mbtd1, Med1, Med10, Mef2c, Megf11, Men1, Metap2, Mex3c, Mgarp, Mia2, Mid2, Mier1, Mindy3, Mmp2, Morc3, Mpp3, Mreg,
Mrps25, Msi2, Mtcl1, Mtcl3, Mtdh, Mtm1, Muc20, Myb, Mybl1, Mycbp, Myl12a, Myo10, Myt1l, Naa30, Naa35, Naa50, Nab2, Nacc2, Nadk, Nck2, Nectin3, Nell2, Neu2, Neurod6, Nfat5,
Nfia, Nfib, Nhlh2, Nlgn1, Nova1, Nppa, Npr3, Nr3c1, Nrp2, Nrxn1, Nrxn3, Nsd3, Nubpl, Nup37, Nup62cl, Nxph2, Osbpl11, Ott, Otx2, Pabpc1, Pak5, Palb2, Pam, Pan3, Papola,
Papolg, Paqr7, Paxip1, Pcbp2, Pcdha10, Pcdha11, Pcdha12, Pcdha9, Pcdhac1, Pcdhac2, Pcdhb14, Pcdhga1, Pcdhga8, Pcdhgb6, Pcgf2, Pdpk1, Phf21a, Phip, Phlda1, Phox2b, Pi4kb, Pias1, Picalm, Piga, Pik3c2a,
Pitx2, Pkp4, Plagl1, Plekhm3, Plk2, Plk3, Plxnc1, Pnn, Pou2f1, Pou3f3, Pou4f2, Ppm1b, Ppm1g, Ppp1r9a, Ppp4r2, Pramel5, Prdm2, Prdx3, Prkaa1, Prl, Prrt4, Psat1, Psme3, Psmg2, Pten,
Ptgfrn, Ptpn21, Ptprj, Qrich1, Qser1, R3hdm1, Rab1, Rabep1, Rb1cc1, Rbfox2, Rbm27, Rbm33, Rbm47, Rbm5, Rc3h2, Reck, Resf1, Rfx3, Rheb, Rhoq, Rhot1, Riox1, Ripor1, Rlig1, Rnd1,
Rnd3, Rnf138, Rnf19b, Rnf227, Rnf4, Rnf44, Robo1, Rock1, Rps27l, Rptn, Rraga, Rragd, Rreb1, Rtn4, Rwdd1, Rwdd3, Rybp, Samtor, Sap130, Sap30, Sash1, Saxo6, Sbf2, Scamp1, Scaper,
Scn1a, Scn5a, Sdcbp, Sec23b, Sel1l, Sema3a, Sema4c, Sema5a, Septin8, Serbp1, Sesn3, Sfmbt2, Sh2d1a, Sh3bgrl2, Sh3bp5, Shoc2, Sirt1, Skap2, Skida1, Sla2, Slc12a4, Slc12a6, Slc17a7, Slc24a2, Slc30a4,
Slc32a1, Slc35f3, Slc72a1, Slc8a1, Slitrk1, Smad2, Smarcd2, Smc6, Smg1, Smndc1, Snrk, Snx1, Snx17, Sort1, Sox21, Sox30, Sparcl1, Spin2c, Spry4, Srrm4, Srsf10, Srsf2, Srsf6, Srsf9, Sstr1,
Stag2, Stambpl1, Stap1, Stx1a, Sumo1, Syncrip, Syt6, Tab3, Taf4, Tanc2, Taok1, Tbc1d1, Tbca, Tcerg1, Tcf3, Tcf4, Tead4, Tex55, Thbs1, Thoc2, Timp3, Tle2, Tmem108, Tmem268, Tmem59,
Tnks2, Tnrc6a, Tnrc6b, Tnrc6c, Tob2, Top1, Tpm3, Tra2b, Tram1, Trhr, Trim66, Trip12, Trpm8, Tsc22d2, Tsen54, Tshz1, Ttc14, Tti1, Txlng, Uba2, Ube2h, Ube2r2, Ube2v2, Ube4b, Ubn2,
Uchl3, Unc5d, Usp3, Usp32, Usp4, Vcan, Vegfa, Vim, Vma21, Wapl, Washc4, Wdr1, Wdr47, Wiz, Yipf4, Yrdc, Ythdc1, Ywhae, Zbtb10, Zbtb33, Zbtb44, Zbtb7c, Zc3h6, Zdhhc20, Zfhx3,
Zfp148, Zfp367, Zfp384, Zfp652, Zfp654, Zfp655, Zfp827, Zic3, Zmym6, Zmynd11, Znrf1, Zswim6

Regulator: mmu-miR-875-3p
